# Mucoepidermoid carcinoma

Organism: Homo sapiens
Source: Enrichr library Jensen DISEASES
Set type: genes associated with a disease
Resource: http://diseases.jensenlab.org/

Genes (13):
CAPN1, CPSF4, CRTC1, CST5, ISL1, MAML2, MC3R, NFXL1, NUDT3, OR4F15, PMFBP1, SLC25A3, SSH1
